Hylobates moloch: curated Gene Ontology annotations
Source: UniProt-GOA
Evidence codes: IDA direct assay; ISS sequence or structural similarity

external side of plasma membrane (cellular component, GO:0009897)
- CCR5 (C-C chemokine receptor type 5): located in, ISS

extracellular region (cellular component, GO:0005576)
- CAMP (Cathelicidin antimicrobial peptide): located in, ISS
- DEFB1 (Beta-defensin 1): located in, ISS

membrane (cellular component, GO:0016020)
- DEFB1: located in, ISS

microvesicle (cellular component, GO:1990742)
- DEFB1: located in, ISS

plasma membrane (cellular component, GO:0005886)
- CCR5: located in, ISS

sperm midpiece (cellular component, GO:0097225)
- DEFB1: located in, ISS

vesicle (cellular component, GO:0031982)
- CAMP: located in, ISS

C-C chemokine receptor activity (molecular function, GO:0016493)
- CCR5: enables, ISS

CCR6 chemokine receptor binding (molecular function, GO:0031731)
- DEFB1: enables, ISS

identical protein binding (molecular function, GO:0042802)
- DEFB1: enables, ISS

calcium-mediated signaling (biological process, GO:0019722)
- DEFB1: involved in, ISS

defense response to Gram-negative bacterium (biological process, GO:0050829)
- DEFB1: involved in, ISS

defense response to Gram-positive bacterium (biological process, GO:0050830)
- DEFB1: involved in, ISS

negative regulation of syncytium formation by plasma membrane fusion (biological process, GO:0034242)
- ERVFRD-1 (Syncytin-2): involved in, ISS

neutrophil activation (biological process, GO:0042119)
- CAMP: involved in, ISS

positive regulation of flagellated sperm motility involved in capacitation (biological process, GO:0060474)
- DEFB1: involved in, ISS

syncytium formation by cell-cell fusion (biological process, GO:0000768)
- ERVFRD-1: involved in, IDA PMID:14557543
